Organism: Homo sapiens
Source: Gene Ontology annotations
Aspect: biological process
Evidence codes: IEA electronic annotation; ISS sequence or structural similarity

Genes annotated directly (1):
- SLC15A4 (solute carrier family 15 member 4): involved in, ISS; IEA

Further genes annotated to more specific terms (5):
- MLH1 (mutL homolog 1)
- MSH2 (mutS homolog 2)
- IL4 (interleukin 4)
- PAXIP1 (PAX interacting protein 1)
- PMS2 (PMS1 homolog 2, mismatch repair system component)

GO term: regulation of isotype switching to IgG isotypes
Any process that modulates the frequency, rate or extent of isotype switching to IgG isotypes.
Identifier: GO:0048302
Synonyms: regulation of class switch recombination to IgG isotypes; regulation of class switching to IgG isotypes; regulation of isotype switch recombination to IgG isotypes
Parent terms: is a regulation of isotype switching
Regulates: regulates isotype switching to IgG isotypes
Child terms with annotated genes: positive regulation of isotype switching to IgG isotypes (5)
